Compound: SDZ-205557
Species: Homo sapiens
Database: DSigDB
Evidence: ChEMBL activity

Targets (2):
- CYP1A2 (cytochrome P450 family 1 subfamily A member 2): AC50 12589.2 nM
- CYP2D6 (cytochrome P450 family 2 subfamily D member 6 (gene/pseudogene)): AC50 15848.9 nM; Potency 15848.9 nM
